tRNA dihydrouridine synthase activity
Schizosaccharomyces pombe, Gene Ontology annotations

Catalysis of the reaction: a 5,6-dihydrouridine in tRNA + NAD(P)+ = a uridine in tRNA + H+ + NAD(P)H.

Identifier: GO:0017150
Parent terms: is a RNA dihydrouridine synthase activity; is a catalytic activity, acting on a tRNA
Child terms with annotated genes: tRNA-dihydrouridine16 synthase activity (1); tRNA-dihydrouridine17 synthase activity (1); tRNA-dihydrouridine20 synthase activity (1); tRNA-dihydrouridine47 synthase activity (1); tRNA-dihydrouridine20a synthase activity (1); tRNA-dihydrouridine20b synthase activity (1)
Aspect: molecular function
Evidence codes: IBA biological aspect of ancestor; IEA electronic annotation

Genes annotated directly: enables, IEA; IBA (4):
dus1, dus2, dus3, dus4
